# abnormal long bone morphology

Organism: Rattus norvegicus
Source: Rat Genome Database, Mammalian Phenotype annotations

any structural anomaly of the bones that consist of a tubular shaft (diaphysis) and two ends that are wider than the shaft (epiphysis); long bones include the femora, tibiae, and fibulae, and the humeri, radii, and ulnae of the limbs; metacarpals and metatarsals of the autopods, the phalanges of the digits, and the clavicles

Genes whose perturbation gives this phenotype (1):
- Csf1 (colony stimulating factor 1): PMID:12379742

Further genes annotated to more specific terms (7):
Zbtb16, Vdr, Prkg2, Nppc, Lrp5, Cftr, Cyp27b1

Identifier: MP:0003723
Parent terms: is a abnormal appendicular skeleton morphology
Child terms with annotated genes: abnormal long bone epiphyseal plate morphology (2); decreased length of long bones (3); abnormal limb long bone morphology (5)
